Organism: Mus musculus
Source: MSigDB 2026.2.Mm, Mammalian Phenotype Ontology

Members (8):
- Pex13 (peroxisomal biogenesis factor 13)
- Pex11b (peroxisomal biogenesis factor 11 beta)
- Acbd5 (acyl-Coenzyme A binding domain containing 5)
- Dnm1l (dynamin 1-like)
- Pex1 (peroxisomal biogenesis factor 1)
- Sox17 (SRY (sex determining region Y)-box 17)
- Abcd3 (ATP-binding cassette, sub-family D member 3)
- Pex11a (peroxisomal biogenesis factor 11 alpha)

Set: MP_ABNORMAL_PEROXISOME_MORPHOLOGY
any structural anomaly of a small cytoplasmic organelle enclosed by a single membrane that contains peroxidases and other enzymes which are important for a variety of metabolic processes including free radical detoxification, lipid catabolism and biosynthesis, and hydrogen peroxide metabolism
Exact source: MP:0014010
